Organism: Drosophila melanogaster
Source: Gene Ontology annotations
Aspect: biological process
Evidence codes: IMP mutant phenotype

Genes annotated directly (1):
- asl (asterless): involved in, IMP PMID:27185836

GO term: negative regulation of centriole elongation
Any process that stops, prevents or reduces the frequency, rate or extent of centriole elongation.
Identifier: GO:1903723
Synonyms: down regulation of centriole elongation; down-regulation of centriole elongation; downregulation of centriole elongation
Parent terms: is a negative regulation of cell cycle process; is a regulation of centriole elongation
Regulates: negatively regulates centriole elongation
